regulation of nitrogen utilization (GO:0006808)
Rattus norvegicus, miEAA, GO Annotations indirect mature

microRNAs (4):
rno-miR-16-5p, rno-miR-34a-5p, rno-miR-15b-5p, rno-miR-1-3p
